Organism: Mus musculus
Source: Gene Ontology annotations
Aspect: biological process
Evidence codes: IBA biological aspect of ancestor; IEA electronic annotation; IMP mutant phenotype; ISO sequence orthology

Genes annotated directly (12):
- Ndufv3 (NADH:ubiquinone oxidoreductase core subunit V3): involved in, IBA; ISO
- Bid (BH3 interacting domain death agonist): acts upstream of or within, IMP PMID:26219591
- Snca (synuclein, alpha): acts upstream of or within, IMP (occurs in brain) PMID:16260631
- Ndufa12 (NADH:ubiquinone oxidoreductase subunit A12): involved in, IEA; ISO
- Coq7 (demethyl-Q 7): acts upstream of or within, IMP PMID:18635541
- Ndufb6 (NADH:ubiquinone oxidoreductase subunit B6): involved in, IBA; IEA; ISO
- Ndufv1 (NADH:ubiquinone oxidoreductase core subunit V1): involved in, IEA; ISO
- Mtch2 (mitochondrial carrier 2): acts upstream of or within, IMP (occurs in hematopoietic stem cell) PMID:26219591
- Ndufs2 (NADH:ubiquinone oxidoreductase core subunit S2): involved in, IEA; ISO
- Mir451b (microRNA 451b): involved in, IMP PMID:30971389
- Dguok (deoxyguanosine kinase): involved in, ISO
- Mir451a (microRNA 451a): involved in, IMP PMID:30971389

Further genes annotated to more specific terms (58):
- Ndufv2 (NADH:ubiquinone oxidoreductase core subunit V2)
- Uqcrc1 (ubiquinol-cytochrome c reductase core protein 1)
- mt-Nd3 (NADH dehydrogenase 3, mitochondrial)
- Cox5b (cytochrome c oxidase subunit 5B)
- Dld (dihydrolipoamide dehydrogenase)
- Ndufs3 (NADH:ubiquinone oxidoreductase core subunit S3)
- Cox4i1 (cytochrome c oxidase subunit 4I1)
- mt-Cytb (cytochrome b, mitochondrial)
- Cycs (cytochrome c, somatic)
- Sdhc (succinate dehydrogenase complex, subunit C, integral membrane protein)
- Uqcc3 (ubiquinol-cytochrome c reductase complex assembly factor 3)
- mt-Co3 (cytochrome c oxidase III, mitochondrial)
- Cox5a (cytochrome c oxidase subunit 5A)
- mt-Nd2 (NADH dehydrogenase 2, mitochondrial)
- mt-Nd4 (NADH dehydrogenase 4, mitochondrial)
- Cox7c (cytochrome c oxidase subunit 7C)
- Cox7a2 (cytochrome c oxidase subunit 7A2)
- Cox8b (cytochrome c oxidase subunit 8B)
- Cox8a (cytochrome c oxidase subunit 8A)
- Cox7b (cytochrome c oxidase subunit 7B)
- Sdhaf2 (succinate dehydrogenase complex assembly factor 2)
- Uqcrfs1 (ubiquinol-cytochrome c reductase, Rieske iron-sulfur polypeptide 1)
- Cox7b2 (cytochrome c oxidase subunit 7B2)
- Cox7a1 (cytochrome c oxidase subunit 7A1)
- Uqcrb (ubiquinol-cytochrome c reductase binding protein)
- Coq9 (coenzyme Q9)
- Ndufb3 (NADH:ubiquinone oxidoreductase subunit B3)
- Cyc1 (cytochrome c-1)
- Ndufa11 (NADH:ubiquinone oxidoreductase subunit A11)
- Ndufs1 (NADH:ubiquinone oxidoreductase core subunit S1)
- Cyct (cytochrome c, testis)
- Ndufc2 (NADH:ubiquinone oxidoreductase subunit C2)
- Ndufb8 (NADH:ubiquinone oxidoreductase subunit B8)
- Uqcrh (ubiquinol-cytochrome c reductase hinge protein)
- Cox4i2 (cytochrome c oxidase subunit 4I2)
- Sdhb (succinate dehydrogenase complex, subunit B, iron sulfur (Ip))
- Ndufb9 (NADH:ubiquinone oxidoreductase subunit B9)
- mt-Nd5 (NADH dehydrogenase 5, mitochondrial)
- Cox6a2 (cytochrome c oxidase subunit 6A2)
- Ndufs6 (NADH:ubiquinone oxidoreductase core subunit S6)
- Ndufa7 (NADH:ubiquinone oxidoreductase subunit A7)
- Bdnf (brain derived neurotrophic factor)
- Sdha (succinate dehydrogenase complex, subunit A, flavoprotein (Fp))
- Cox8c (cytochrome c oxidase subunit 8C)
- Ndufs7 (NADH:ubiquinone oxidoreductase core subunit S7)
- Ndufa10 (NADH:ubiquinone oxidoreductase subunit A10)
- Cox7a2l (cytochrome c oxidase subunit 7A2 like)
- Uqcrq (ubiquinol-cytochrome c reductase, complex III subunit VII)
- Ndufa8 (NADH:ubiquinone oxidoreductase subunit A8)
- Ndufs8 (NADH:ubiquinone oxidoreductase core subunit S8)
- Uqcrc2 (ubiquinol cytochrome c reductase core protein 2)
- Cox6a1 (cytochrome c oxidase subunit 6A1)
- Sdhd (succinate dehydrogenase complex, subunit D, integral membrane protein)
- Uqcr11 (ubiquinol-cytochrome c reductase, complex III subunit XI)
- mt-Nd1 (NADH dehydrogenase 1, mitochondrial)
- mt-Nd6 (NADH dehydrogenase 6, mitochondrial)
- Ndufb2 (NADH:ubiquinone oxidoreductase subunit B2)
- Uqcr10 (ubiquinol-cytochrome c reductase, complex III subunit X)

GO term: mitochondrial ATP synthesis coupled electron transport
The transfer of electrons through a series of electron donors and acceptors, generating energy that is ultimately used for synthesis of ATP, as it occurs in the mitochondrial inner membrane or chloroplast thylakoid membrane.
Identifier: GO:0042775
Parent terms: is a ATP synthesis coupled electron transport
Child terms with annotated genes: mitochondrial electron transport, NADH to ubiquinone (27); mitochondrial electron transport, succinate to ubiquinone (5); mitochondrial electron transport, ubiquinol to cytochrome c (13); mitochondrial electron transport, cytochrome c to oxygen (18)
